regulation of cardiac muscle tissue regeneration (GO:1905178)
Danio rerio, FishEnrichr library GO Biological Process GeneRIF

Set type: genes linked to the term through PubMed papers that mention both

Genes (10):
dusp6, fosab, mir101a, notch1a, serpine1, smad4a, smarca4a, tbx5a, wt1a, wt1b
